UVRAG
Homo sapiens, Harmonizome dataset Pathway Commons Protein-Protein Interactions

UV radiation resistance associated. This gene complements the ultraviolet sensitivity of xeroderma pigmentosum group C cells and encodes a protein with a C2 domain. The protein activates the Beclin1-PI(3)KC3 complex, promoting autophagy and suppressing the proliferation and tumorigenicity of human colon cancer cells. Chromosomal aberrations involving this gene are associated with left-right axis malformation and mutations in this gene have been associated with colon cancer. [provided by RefSeq, Jul 2008] (NCBI Entrez Gene Database, 7405)

Link: http://www.ncbi.nlm.nih.gov/gene/7405
Set type: interacting protein
Association: protein-protein associations from low-throughput or high-throughput protein-protein interaction data
Measurement: association by data aggregation

Genes (91):
- VPS18 (VPS18 core subunit of CORVET and HOPS complexes)
- AGL (amylo-alpha-1,6-glucosidase and 4-alpha-glucanotransferase)
- ATG16L1 (autophagy related 16 like 1)
- TP53BP2 (tumor protein p53 binding protein 2)
- VPS16 (VPS16 core subunit of CORVET and HOPS complexes)
- WDR6 (WD repeat domain 6)
- HSD17B12 (hydroxysteroid 17-beta dehydrogenase 12)
- PRKDC (protein kinase, DNA-activated, catalytic subunit)
- NUP160 (nucleoporin 160)
- GYS1 (glycogen synthase 1)
- SLC27A4 (solute carrier family 27 member 4)
- NSF (N-ethylmaleimide sensitive factor, vesicle fusing ATPase)
- SH3GLB2 (SH3 domain containing GRB2 like, endophilin B2)
- TCOF1 (treacle ribosome biogenesis factor 1)
- BCL2 (BCL2 apoptosis regulator)
- BECN1 (beclin 1)
- CALM1 (calmodulin 1)
- BRCC3 (BRCA1/BRCA2-containing complex subunit 3)
- VPS11 (VPS11 core subunit of CORVET and HOPS complexes)
- TSC1 (TSC complex subunit 1)
- TOP2B (DNA topoisomerase II beta)
- EIF5B (eukaryotic translation initiation factor 5B)
- EIF3B (eukaryotic translation initiation factor 3 subunit B)
- WIPI1 (WD repeat domain, phosphoinositide interacting 1)
- VPS33A (VPS33A core subunit of CORVET and HOPS complexes)
- WDR82 (WD repeat domain 82)
- SPTLC1 (serine palmitoyltransferase long chain base subunit 1)
- PIK3R4 (phosphoinositide-3-kinase regulatory subunit 4)
- PASK (PAS domain containing serine/threonine kinase)
- TGFBRAP1 (transforming growth factor beta receptor associated protein 1)
- BECN2 (beclin 2)
- ZNF768 (zinc finger protein 768)
- AMBRA1 (autophagy and beclin 1 regulator 1)
- SMC1A (structural maintenance of chromosomes 1A)
- EDARADD (EDAR associated via death domain)
- PTOV1 (PTOV1 extended AT-hook containing adaptor protein)
- RUBCNL (rubicon like autophagy enhancer)
- EIF3G (eukaryotic translation initiation factor 3 subunit G)
- HECTD1 (HECT domain E3 ubiquitin protein ligase 1)
- VPS33B (VPS33B late endosome and lysosome associated)
- FEZ1 (fasciculation and elongation protein zeta 1)
- SEH1L (SEH1 like nucleoporin)
- CLPTM1L (CLPTM1 like)
- KIF5B (kinesin family member 5B)
- RUBCN (rubicon autophagy regulator)
- RGPD4 (RANBP2 like and GRIP domain containing 4)
- NRBF2 (nuclear receptor binding factor 2)
- SH3GLB1 (SH3 domain containing GRB2 like, endophilin B1)
- BAX (BCL2 associated X, apoptosis regulator)
- TUBAL3 (tubulin alpha like 3)
- IQGAP2 (IQ motif containing GTPase activating protein 2)
- PURB (purine rich element binding protein B)
- CDC42EP1 (CDC42 effector protein 1)
- PIK3CG (phosphatidylinositol-4,5-bisphosphate 3-kinase catalytic subunit gamma)
- MYL12B (myosin light chain 12B)
- AFG3L2 (AFG3 like matrix AAA peptidase subunit 2)
- CPNE7 (copine 7)
- USP10 (ubiquitin specific peptidase 10)
- FAM120A (family with sequence similarity 120 member A)
- MYH10 (myosin heavy chain 10)
- ATG5 (autophagy related 5)
- SRP72 (signal recognition particle 72)
- GSPT1 (G1 to S phase transition 1)
- RPS27L (ribosomal protein S27 like)
- USP11 (ubiquitin specific peptidase 11)
- F7 (coagulation factor VII)
- TRABD (TraB domain containing)
- DFFA (DNA fragmentation factor subunit alpha)
- TECPR1 (tectonin beta-propeller repeat containing 1)
- ZWINT (ZW10 interacting kinetochore protein)
- ATG14 (autophagy related 14)
- RALB (RAS like proto-oncogene B)
- SMC3 (structural maintenance of chromosomes 3)
- PTPRA (protein tyrosine phosphatase receptor type A)
- PPP2R2D (protein phosphatase 2 regulatory subunit Bdelta)
- MYH9 (myosin heavy chain 9)
- VPS39 (VPS39 subunit of HOPS complex)
- ACSL4 (acyl-CoA synthetase long chain family member 4)
- CLPB (ClpB family mitochondrial disaggregase)
- MYL6 (myosin light chain 6)
- TBC1D7 (TBC1 domain family member 7)
- EGFR (epidermal growth factor receptor)
- DZIP3 (DAZ interacting zinc finger protein 3)
- ATG12 (autophagy related 12)
- GYG1 (glycogenin 1)
- RPF2 (ribosome production factor 2 homolog)
- YWHAE (tyrosine 3-monooxygenase/tryptophan 5-monooxygenase activation protein epsilon)
- PIK3C3 (phosphatidylinositol 3-kinase catalytic subunit type 3)
- TP63 (tumor protein p63)
- IMMT (inner membrane mitochondrial protein)
- UBC (ubiquitin C)
